# 1-acylglycerol-3-phosphate O-acyltransferase activity

Organism: Xenopus tropicalis
Source: Gene Ontology annotations
Aspect: molecular function
Evidence codes: IBA biological aspect of ancestor; IEA electronic annotation

Catalysis of the reaction: acyl-CoA + 1-acyl-sn-glycerol-3-phosphate = CoA + 1,2-diacyl-sn-glycerol-3-phosphate.

Genes annotated directly (3):
- abhd5 (abhydrolase domain containing 5): enables, IEA
- agpat5 (1-acylglycerol-3-phosphate O-acyltransferase 5): enables, IEA
- lclat1 (lysocardiolipin acyltransferase 1): enables, IEA

Genes annotated directly: enables, IEA; IBA (4):
- agpat3 (1-acylglycerol-3-phosphate O-acyltransferase 3)
- agpat1 (1-acylglycerol-3-phosphate O-acyltransferase 1)
- agpat4 (1-acylglycerol-3-phosphate O-acyltransferase 4)
- agpat2 (1-acylglycerol-3-phosphate O-acyltransferase 2)

Identifier: GO:0003841
Synonyms: 1-acyl-sn-glycerol-3-phosphate acyltransferase activity; lysophosphatidate acyltransferase activity
Parent terms: is a acylglycerol O-acyltransferase activity; is a lysophosphatidic acid acyltransferase activity
